Transverse smile
Homo sapiens, Human Phenotype Ontology gene annotations

Inability to raise the corners of the mouth during the act of smiling due to facial muscle weakness. The act of smiling is accompanied by a horizontal movement of the mouth.

Identifier: HP:6000864
Parent terms: is a Weakness of facial musculature

Genes with this phenotype in their diseases (1):
- FRG1 (FSHD region gene 1): facioscapulohumeral muscular dystrophy 1 (OMIM:158900)
